Organism: Homo sapiens
Source: KEA3, The Kinase Library library
Content: substrates predicted from peptide-array kinase motifs

Predicted substrates (794):
KIF1C, SUGP2, OSBPL5, MYO3A, MUC16, ATP1A1, GRIP1, FGD3, CHORDC1, MLXIPL, SPECC1L, DGKZ, RNF157, UTP18, PBRM1, TMEM131, ZMYM4, PLCG2, IMMT, PRR14L, MEPCE, CNOT3, TFEB, P4HA1, KCTD8,
ARHGEF17, SCAP, CHKB, CHD2, PHLDB1, RASGRF1, CLEC16A, WDR62, AURKC, PLXNB1, CPSF1, PDE8B, LRRFIP2, NFKB1, STMN2, MATR3, POLR3C, PRKD2, RNF208, CDK12, TNFRSF11A, SYN1, RAPGEF2, SNIP1, TRPV1,
FAM53C, KCNAB2, SIPA1L3, SIK2, KSR1, TPSAB1, CCSAP, RTKN, RHBDF2, FKBP15, ATXN1, GLI3, HSP90AB1, ARHGAP17, SECISBP2L, PML, PRR36, PHF8, CDR2L, PEX10, ESR1, PIN1, NIN, ATR, SETD2,
MED14, MACF1, ANKRD33B, GP1BA, CEP170, BRCA1, ZC3HAV1, ILDR1, PLEKHG3, MRPL17, SLC8B1, ATG4B, SPEN, RNF169, PHKA2, FRMPD3, SASH3, PPFIBP1, CREBZF, STAR, NCAPH, ZFP36L1, KAT6A, SYNE2, PLCB3,
DENND6A, DLC1, FRY, PDE3A, PDE8A, CIT, UBE2J1, RIF1, PYGB, PI4KB, GOLGA8H, RECQL4, RPL15, RNF25, ADRB1, PRICKLE3, CEP128, PYGM, CDC25A, PABIR1, KMT2B, INAVA, ARFGAP1, LMO7, CP,
SLF2, INTS1, NFATC4, CABLES1, MTMR10, EPS8L2, CDKN1B, CUX1, PXN, ZNF337, SP100, N4BP1, SETX, MAST4, AKAP13, PLEKHA6, LYL1, CDCA2, ATG4D, ZFC3H1, TACC2, LURAP1, DLG5, PPP1R13L, ARHGEF18,
AREL1, ZFHX3, FRMD4B, WWC3, BRWD1, PABIR2, FRS2, DTWD2, TUSC2, RBM15B, SCLT1, HEPH, LUZP1, RBM5, DOT1L, JAKMIP3, BIVM, SCN7A, JPH1, MAST2, PPP1R12A, CLIC6, APTX, CARD11, PPP1R3E,
PPP1R10, ZNF318, THEMIS2, SLC9A3, CDK16, KCNN2, GLUL, KANK1, PTPDC1, IL1A, LDB3, ANKRD34A, STK11, CDC42BPA, IRS1, EI24, PITPNM1, KLC2, RARA, ORAI1, ZFR, CLK3, RAB11FIP5, PIKFYVE, UBE2O,
SIPA1L1, PPP1R26, CGB8, TJP3, IRS2, NHS, FMNL1, CACNA1C, PHF2, ALKBH5, TEX2, PLEKHA5, TJP2, DSP, CAD, KAT5, FOXP4, PLEKHG2, NSD2, RPL13, NFATC2IP, MEX3C, TRIM3, CLDN5, EP400,
TRA2A, ERF, SLC6A15, SPEG, DGUOK, NDE1, CCR7, GYS1, SACK1H, PLEKHA3, DST, EPB41L4A, SENP7, POU2F3, WNK1, NEO1, CHERP, SACK1G, PFKFB3, SRSF12, PLIN5, ZFP91, USP6NL, CEP170B, DEPDC5,
MITF, SUPT6H, TTC14, CDK13, FAM110A, CRACR2B, ZC3H14, ANO6, ZNF800, CDK18, ARHGAP9, EPS8L3, RASGRP2, MAP3K2, CTDSPL2, HBP1, BAZ1B, AURKB, KCNK9, HECTD1, HIVEP1, SAP30L, PHKA1, PELI1, KCNJ13,
OFD1, IRF2BP2, OXR1, SYTL4, EPS8, EML3, LIMCH1, SNX4, MAP3K7, MCTP2, EXPH5, ARHGAP23, KIAA1671, IL1RAP, SENP2, FBXO42, CHD1, BRSK2, ADGRL1, MIIP, EVL, CENPO, SMARCAD1, RPL34, MYO18A,
MAST1, CLDN23, TRHDE, STK11IP, PAK4, ZNF609, KCNK2, NIFK, RNF217, DMAP1, ESR2, DCAF10, PRDX2, PIANP, PKD2, PRKAG2, ZSWIM8, HOXB4, MALT1, PLK1, ARHGAP29, CTR9, RIPK1, LPP, NEK4,
CAAP1, LRRC41, ADGRG1, CARMIL2, PPHLN1, EXOSC2, SEPTIN1, PRPF38B, ZC3H11B, LLGL2, PPFIA3, SELENON, SUCO, CGB5, INCENP, GPR15, PLCL1, KMT2D, ANKRD35, ATF7, IQGAP2, DIDO1, CLK4, ZNF267, SLAIN2,
NES, TRA2B, TPH2, CDC42EP1, TFE3, NGEF, DISP2, WBP1, EVI5, PHF14, MAP7D3, PDE1C, RIPOR2, KCNK3, GTSE1, ANKS1A, USP40, LASP1, CDK17, RRAD, NCOR1, CASP9, CDCA7, RNF168, RMDN3,
SLA2, DMXL2, EIF4ENIF1, WNK4, NUMA1, GOLGA8K, MARCHF7, MEF2D, REPS1, IRF2BPL, RARG, MLPH, TOP2A, DDA1, ANK1, SACK1E, DENND4A, CFTR, BMP2K, BORCS6, SRC, TGFB1I1, HNF4A, GTF2I, GANAB,
NPAT, RPTOR, TTN, SHROOM3, KNL1, LYAR, GRN, TP53RK, ZNF687, TERF2IP, CNOT12, SGPP1, ARHGEF11, SASH1, BICDL2, RWDD2B, SLC43A2, GOLGA8J, HEXD, NAA38, OSBPL11, ARID3A, CRYBG1, AEBP2, NAV3,
VANGL1, MYBPC3, EMSY, KLC4, ZC3H13, RPS6, ALPK3, RFFL, ACTL8, FRYL, PPP2R5D, ATG9A, SUN2, FOSL2, PSMC6, GABRB3, PFAS, SYNE1, SPIRE1, ATF7-NPFF, PPP1R16B, STYXL2, PARP8, PTGFRN, AKNA,
PPM1H, SH2D5, GRK7, KMT2A, SH2B2, RIMS3, RSBN1, URI1, CCDC80, FAM171A2, REM1, INF2, TRIM17, ATF7IP, LRCH3, GRIP2, MYO1F, CD163L1, HDAC7, LIPE, SRSF10, IER2, APOBEC3B, RACGAP1, MPIG6B,
FOXO1, PRKD1, SUPT16H, GNA12, EDC3, ABLIM3, SRCIN1, RASAL2, CDC25B, SOS1, PIGX, CLASP1, MIB2, MYH15, PUM1, GRWD1, CENPA, SRGAP3, ARHGAP21, GPR174, SKI, MTUS1, MARK4, CRYBG3, ZNF185,
NELFA, LATS2, HSPG2, SIAH1, EIF4G1, GPBP1L1, WRNIP1, FBP1, POU2F1, KATNIP, ASH1L, SCAF1, RAPGEF6, PLCL2, WARS1, OTOP3, AQP2, BOD1L1, NET1, HEATR3, KIF20B, TNNI3, GLI1, KCNAB1, KLC3,
KCNA1, SRSF2, MIDEAS, MYBBP1A, PHRF1, RBSN, MAP2, DEF6, SRCAP, PLPP7, AKAP12, FAM135A, MCF2L, BAIAP2L2, RCSD1, APOBEC3G, NOL8, PKP3, SALL3, PRKAR2B, SLC27A3, YJU2B, MYD88, MVD, CMYA5,
JPT1, KDM3B, RBM34, ZC3H12C, ANKRD34B, LARP7, PRR5, DENND1A, GOLGA3, FOXP2, TBC1D30, HSD17B11, SLX9, PPIP5K2, PRKCA, MORC3, ASPHD1, TRPM7, ERBB2, SMTNL2, ARHGAP39, CLN3, TPSB2, MKI67, GAS2L1,
BRD1, RNF31, ZCCHC17, PYGO2, DENND4C, FBF1, GRIN1, PRDM1, ARHGAP28, GLCCI1, TPGS1, SNX12, TMEM237, BRWD3, SRRM2, HELLS, ATL2, HUWE1, BAHD1, SNX3, KRTCAP3, ARID4A, PCNX1, PIP5K1C, CCDC88A,
CCDC88C, ARHGAP11A, NFATC2, FNBP1, GAS7, SBSPON, PRKD3, DRD4, PFKFB2, HERC1, CRACDL, LAG3, GOLGA8T, RASGRF2, GPR161, SLC66A2, AGAP3, KSR2, RABEP1, NCOR2, TCEA1, GPSM2, ARHGEF12, PPP1R12C, CENPC,
SRRM1, LTF, MCOLN2, ING5, PPP1R3A, UBR5, FHOD3, RSF1, CCNYL1, ARHGEF5, KCNK5, ADGRG7, TNRC6B, BRAF, AKAP17A, KDM2B, SETD1A, CYS1, CAMSAP1, BAG6, PANK2, RUBCN, NCBP1, MICAL1, TRPS1,
SAP30, GON4L, RYR2, XRN2, PRKAR2A, PLEC, ABLIM1, PHC3, DUOX1, BCLAF3, TSPYL2, RUNDC3A, KIF2A, RSRC1, LARP4B, PARD3, KCNJ16, BCL9L, SOX9, SORBS2, TCOF1, GPBP1, THOC5, PDLIM2, DEPTOR,
CGNL1, BUD13, RBM12B, SGO2, OBSCN, NKD2, NCOA6, CTNND1, BMI1, CTDP1, GPATCH2, FOXO4, PHF3, CORO7, FBXO41, EHBP1L1, GUCA1B, EBAG9, DMXL1, SEC23A, TH, TTC39B, GPATCH8, CGB3, HPS5,
RASAL3, RASD2, KMT2C, PIMREG, USP34, COPE, GALNT5, POLR1F, CCDC88B, STMN1, TCF20, TAF15, CHD4, TRAK1, PHETA1, TSC22D2, SOWAHA, ATOSB, MAP7D1, REM2, NOS3, PTGER4, DDX20, MARK1, RASSF1,
HMGXB4, FHIP1B, PPP2R5C, FNBP1L, DVL2, SNRK, NAV2, PDLIM5, GOLGA8M, MYO9B, TIGIT, RBM8A, NCF1, AGAP2, CLK1, DENND2C, SETD5, TPH1, PYGL, AFAP1L2, ARHGEF26, RREB1, KCNH2, JADE2, EPSTI1,
BRPF1, CIC, KIF23, CXCR5, TMEM94, CBARP, PCNT, SH3PXD2A, DENND5B, TBC1D5, PDE3B, SON, PCLO, RET, ARCN1, MAPKAP1, GTF3C1, COMMD3-BMI1, MICAL3, LTBP2, CAMKK1, SART1, BRD2, MPHOSPH8, SSH3,
DIXDC1, FLII, CTNNB1, MYO1E, MYO10, LRRFIP1, ZC3H11A, CCDC120, DSN1, CRY1, CWC22, LYST, CDKN1A, CASC3, BEGAIN, STRADA, WDR81, LEMD2, MAP4K1

Kinase: MSK1 (ribosomal protein S6 kinase A5)
